vomiting
Homo sapiens, Harmonizome dataset HPO Gene-Disease Associations

Forceful ejection of the contents of the stomach through the mouth by means of a series of involuntary spasmic contractions. (Human Phenotype Ontology, HP_0002013)

Link: http://compbio.charite.de/hpoweb/showterm?id=HP:0002013
Set type: phenotype
Association: gene-phenotype associations by mapping disease genes to disease phenotypes
Measurement: association by data aggregation

Genes (108):
- ACADM (acyl-CoA dehydrogenase medium chain)
- ACADVL (acyl-CoA dehydrogenase very long chain)
- ACAT1 (acetyl-CoA acetyltransferase 1)
- ACP2 (acid phosphatase 2, lysosomal)
- ACSF3 (acyl-CoA synthetase family member 3)
- ACTG2 (actin gamma 2, smooth muscle)
- AIMP1 (aminoacyl tRNA synthetase complex interacting multifunctional protein 1)
- ALAD (aminolevulinate dehydratase)
- ALDOB (aldolase, fructose-bisphosphate B)
- ALG11 (ALG11 alpha-1,2-mannosyltransferase)
- ALG3 (ALG3 alpha-1,3- mannosyltransferase)
- ALPL (alkaline phosphatase, biomineralization associated)
- AQP2 (aquaporin 2)
- ARG1 (arginase 1)
- ASL (argininosuccinate lyase)
- ASS1 (argininosuccinate synthase 1)
- ATP6V0A4 (ATPase H+ transporting V0 subunit a4)
- ATRX (ATRX chromatin remodeler)
- AVPR2 (arginine vasopressin receptor 2)
- BCKDHA (branched chain keto acid dehydrogenase E1 subunit alpha)
- BCKDHB (branched chain keto acid dehydrogenase E1 subunit beta)
- BOLA3 (bolA family member 3)
- BRAF (B-Raf proto-oncogene, serine/threonine kinase)
- BTD (biotinidase)
- CPOX (coproporphyrinogen oxidase)
- CPS1 (carbamoyl-phosphate synthase 1)
- CPT2 (carnitine palmitoyltransferase 2)
- CYP11B2 (cytochrome P450 family 11 subfamily B member 2)
- CYP24A1 (cytochrome P450 family 24 subfamily A member 1)
- D2HGDH (D-2-hydroxyglutarate dehydrogenase)
- DBT (dihydrolipoamide branched chain transacylase E2)
- DGAT1 (diacylglycerol O-acyltransferase 1)
- DGUOK (deoxyguanosine kinase)
- DHCR7 (7-dehydrocholesterol reductase)
- EDNRA (endothelin receptor type A)
- ELP1 (elongator acetyltransferase complex subunit 1)
- ETFA (electron transfer flavoprotein subunit alpha)
- ETFB (electron transfer flavoprotein subunit beta)
- ETFDH (electron transfer flavoprotein dehydrogenase)
- F12 (coagulation factor XII)
- FLNA (filamin A)
- FOXRED1 (FAD dependent oxidoreductase domain containing 1)
- GALC (galactosylceramidase)
- GALE (UDP-galactose-4-epimerase)
- GALT (galactose-1-phosphate uridylyltransferase)
- GK (glycerol kinase)
- GLA (galactosidase alpha)
- HLCS (holocarboxylase synthetase)
- HMBS (hydroxymethylbilane synthase)
- HPRT1 (hypoxanthine phosphoribosyltransferase 1)
- IVD (isovaleryl-CoA dehydrogenase)
- KCNJ1 (potassium inwardly rectifying channel subfamily J member 1)
- LIPA (lipase A, lysosomal acid type)
- LPL (lipoprotein lipase)
- MCCC1 (methylcrotonyl-CoA carboxylase subunit 1)
- MLYCD (malonyl-CoA decarboxylase)
- MMAA (metabolism of cobalamin associated A)
- MMAB (metabolism of cobalamin associated B)
- MMUT (methylmalonyl-CoA mutase)
- MPI (mannose phosphate isomerase)
- MPV17 (mitochondrial inner membrane protein MPV17)
- MVK (mevalonate kinase)
- NAGS (N-acetylglutamate synthase)
- NDUFA1 (NADH:ubiquinone oxidoreductase subunit A1)
- NDUFA11 (NADH:ubiquinone oxidoreductase subunit A11)
- NDUFAF1 (NADH:ubiquinone oxidoreductase complex assembly factor 1)
- NDUFAF2 (NADH:ubiquinone oxidoreductase complex assembly factor 2)
- NDUFAF3 (NADH:ubiquinone oxidoreductase complex assembly factor 3)
- NDUFAF4 (NADH:ubiquinone oxidoreductase complex assembly factor 4)
- NDUFAF5 (NADH:ubiquinone oxidoreductase complex assembly factor 5)
- NDUFB3 (NADH:ubiquinone oxidoreductase subunit B3)
- NDUFB9 (NADH:ubiquinone oxidoreductase subunit B9)
- NDUFS1 (NADH:ubiquinone oxidoreductase core subunit S1)
- NDUFS2 (NADH:ubiquinone oxidoreductase core subunit S2)
- NDUFS3 (NADH:ubiquinone oxidoreductase core subunit S3)
- NDUFS4 (NADH:ubiquinone oxidoreductase subunit S4)
- NDUFS6 (NADH:ubiquinone oxidoreductase subunit S6)
- NDUFV1 (NADH:ubiquinone oxidoreductase core subunit V1)
- NDUFV2 (NADH:ubiquinone oxidoreductase core subunit V2)
- NEUROG3 (neurogenin 3)
- NR3C2 (nuclear receptor subfamily 3 group C member 2)
- NUBPL (NUBP iron-sulfur cluster assembly factor, mitochondrial)
- OPLAH (5-oxoprolinase, ATP-hydrolysing)
- OTC (ornithine transcarbamylase)
- OXCT1 (3-oxoacid CoA-transferase 1)
- PCCA (propionyl-CoA carboxylase subunit alpha)
- PCCB (propionyl-CoA carboxylase subunit beta)
- PMM2 (phosphomannomutase 2)
- POLG (DNA polymerase gamma, catalytic subunit)
- PPOX (protoporphyrinogen oxidase)
- SAR1B (secretion associated Ras related GTPase 1B)
- SCNN1A (sodium channel epithelial 1 subunit alpha)
- SCNN1B (sodium channel epithelial 1 subunit beta)
- SCNN1G (sodium channel epithelial 1 subunit gamma)
- SERPING1 (serpin family G member 1)
- SHANK3 (SH3 and multiple ankyrin repeat domains 3)
- SLC12A1 (solute carrier family 12 member 1)
- SLC22A5 (solute carrier family 22 member 5)
- SLC25A15 (solute carrier family 25 member 15)
- SLC6A8 (solute carrier family 6 member 8)
- SLC7A7 (solute carrier family 7 member 7)
- SMPD1 (sphingomyelin phosphodiesterase 1)
- ST3GAL5 (ST3 beta-galactoside alpha-2,3-sialyltransferase 5)
- TCN2 (transcobalamin 2)
- TNF (tumor necrosis factor)
- TRMU (tRNA mitochondrial 2-thiouridylase)
- TYMP (thymidine phosphorylase)
- ZEB2 (zinc finger E-box binding homeobox 2)
